GO term: positive regulation of heat generation
Species: Homo sapiens
Database: Gene Ontology annotations
Description: Any process that activates or increases the rate or extent of heat generation.
Identifier: GO:0031652
Synonyms: up regulation of heat generation; up-regulation of heat generation; upregulation of heat generation
Parent terms: is a regulation of heat generation; is a positive regulation of multicellular organismal process
Regulates: positively regulates heat generation
Child terms with annotated genes: positive regulation of fever generation (6)
Aspect: biological process
Evidence codes: IEA electronic annotation

Genes annotated directly (3):
- NMU (neuromedin U): involved in, IEA
- ABAT (4-aminobutyrate aminotransferase): involved in, IEA
- HTR2A (5-hydroxytryptamine receptor 2A): involved in, IEA

Further genes annotated to more specific terms (6):
IL1B, PTGER3, PTGS2, TNF, TNFRSF11A, TNFSF11
